# outer

Organism: Homo sapiens
Source: Harmonizome dataset GeneRIF Biological Term Annotations
Set type: biological term
Association: gene-biological term associations from literature-supported statements describing functions of genes
Measurement: association by literature curation

Genes (221):
OPA3, NR3C1, PLD6, PLAU, FLT1, PPP1R15A, CENPK, NEU1, HSPA9, RPE65, PDPN, IRF3, CDHR1, HTT, NDC80, ZW10, CCND1, MMP1, PTGIR, VDAC3, CXCL8, CBFB, SLC5A1, AQP1, SCARB1,
CDC50A, FN1, NEU3, IFNG, HEBP2, NTRK2, SPTBN5, HSP90AA1, SOX9, ORAI1, KLC3, MCL1, CFH, F9, ESR2, TBK1, DNAH5, TRPM5, ITGA3, IL1B, RP2, KCNMA1, CHCHD4, MIS12, DSG1,
TLR2, KCNB1, GUCY2D, MFAP2, SYNE4, BCL2, MIEF2, CENPE, MYC, STAT3, NTRK1, CYCS, ADGRV1, SEMA3F, NEFL, NUF2, CYP11A1, TOMM22, TNFRSF4, NEWENTRY, RPGR, PLAUR, ARL3, SSTR2, ELN,
PRKN, LAMC2, ODAD3, SLC26A5, KCNK4, AKAP1, KCNE1, OPA1, AGT, VDAC2, CENPT, BAK1, LTBP2, MYH11, CACNA1F, THSD1, CENPI, BECN1, RHOT1, ITGB1, FECH, BNIP3, VTN, KNL1, FIS1,
SLC2A1, MFN1, USH2A, PINK1, CEACAM1, DNM1L, STYXL1, AURKB, FGF2, ING4, ODAD1, KCNH2, VDAC1, TNMD, DNAI2, NOD1, TP53, F8, CD14, RLBP1, ATP11C, KCNJ1, MAPK1, DAB1, IFNB1,
HSPA8, GFRA1, TTR, DYNLT2, TOMM20, SPATA18, HGF, ZWINT, PRPH, ATAD3A, SH3GLB1, CEP135, KCNQ4, BSCL2, RDH8, ARMS2, KCNQ1, BAX, MTARC1, HUWE1, HSP90B1, PAPPA, PRKAA1, MTNR1B, GAP43,
GNB5, STXBP1, FBN1, DAW1, PRKAA2, DIABLO, KDR, MTCH1, XIAP, SERPING1, HTR4, DNAAF3, CASP2, GJB2, VCP, SLC32A1, PLA2G6, DNAAF11, GFER, RPGRIP1, BCL2L1, C4BPA, SYP, CENPH, PKP1,
ZFYVE9, APP, ALOX5, GLRX, BNIP3L, GLI1, TIMP1, ELANE, PLA2G1B, KRT16, BID, CAMP, BUB1, STAR, EMD, CPAP, CENPC, CNGB1, ABCA4, DSG3, RIPOR2, PLG, DSG2, SASS6, HTRA1,
NOD2, PDGFRA, HSPA4, MARCHF5, VEGFA, HSD3B1, MIEF1, ODAD2, EPPIN, TLR4, TXNRD1, SCARB2, TECTA, ABCB6, KRT14, KCNN3, BPI, SOD1, BCL2L11, TRPM2, CFTR
